Organism: Homo sapiens
Source: miEAA, NPInter mature

microRNAs (103):
hsa-miR-19a-3p, hsa-miR-130a-3p, hsa-miR-548a-5p, hsa-miR-4303, hsa-miR-4782-5p, hsa-miR-340-3p, hsa-miR-96-3p, hsa-miR-545-3p, hsa-miR-548u, hsa-miR-576-3p, hsa-miR-302d-3p, hsa-miR-519a-3p, hsa-miR-548q, hsa-miR-411-3p, hsa-miR-522-3p, hsa-miR-135a-5p, hsa-miR-518f-3p, hsa-miR-524-3p, hsa-miR-520d-3p, hsa-miR-4282, hsa-miR-1283, hsa-miR-1271-5p, hsa-miR-526a-5p, hsa-miR-4253, hsa-miR-875-3p,
hsa-miR-548c-3p, hsa-miR-548j-5p, hsa-miR-150-3p, hsa-miR-455-3p, hsa-miR-1279, hsa-miR-629-3p, hsa-miR-219a-5p, hsa-miR-379-3p, hsa-miR-107, hsa-miR-103a-2-5p, hsa-miR-135b-3p, hsa-miR-539-5p, hsa-miR-372-3p, hsa-miR-127-3p, hsa-miR-2053, hsa-miR-337-3p, hsa-miR-1287-5p, hsa-miR-513b-5p, hsa-miR-15b-3p, hsa-miR-548d-3p, hsa-miR-32-3p, hsa-miR-2052, hsa-miR-518e-3p, hsa-miR-561-3p, hsa-miR-548w,
hsa-miR-34c-3p, hsa-miR-519b-3p, hsa-miR-3128, hsa-miR-636, hsa-miR-15a-3p, hsa-miR-892b, hsa-miR-628-3p, hsa-miR-647, hsa-miR-1299, hsa-miR-509-3p, hsa-miR-548h-5p, hsa-miR-1184, hsa-miR-221-3p, hsa-miR-16-1-3p, hsa-miR-330-3p, hsa-miR-143-3p, hsa-miR-497-3p, hsa-miR-424-3p, hsa-miR-1248, hsa-miR-3120-3p, hsa-miR-195-3p, hsa-miR-762, hsa-miR-370-3p, hsa-miR-509-3-5p, hsa-miR-3166,
hsa-miR-569, hsa-miR-1301-3p, hsa-miR-2113, hsa-miR-4267, hsa-miR-520c-3p, hsa-miR-6838-5p, hsa-miR-548b-3p, hsa-miR-513a-3p, hsa-miR-93-3p, hsa-miR-19b-2-5p, hsa-miR-523-3p, hsa-miR-186-3p, hsa-miR-3140-3p, hsa-miR-503-5p, hsa-miR-182-3p, hsa-miR-573, hsa-miR-410-3p, hsa-miR-19b-1-5p, hsa-miR-548i, hsa-miR-646, hsa-miR-559, hsa-miR-4304, hsa-miR-922, hsa-miR-17-3p, hsa-miR-129-2-3p,
hsa-miR-224-3p, hsa-miR-519c-3p, hsa-miR-518d-3p

microRNA set: LPHN2
